Gene set: GOBP_AMP_CATABOLIC_PROCESS
Species: Homo sapiens
Database: MSigDB 2026.2.Hs, GO biological process
Description: AMP catabolic process
Exact source: GO:0006196

Members (6):
ADA AMPD3 NT5C1A NT5C1B NT5E XDH
